Organism: Rattus norvegicus
Source: Rat Genome Database disease ontology annotations
Evidence codes: IAGP association of genotype and phenotype; ISO sequence orthology

Genes annotated directly (8):
- Prkar1a (protein kinase cAMP-dependent type I regulatory subunit alpha): ISO PMID:12213893; ISO from CTD PMID:15521956
- Pomc (proopiomelanocortin): ISO from CTD PMID:19153526
- Gabra6 (gamma-aminobutyric acid type A receptor subunit alpha6): IAGP PMID:12080446
- Crh (corticotropin releasing hormone): ISO from CTD PMID:21359208
- Nr3c1 (nuclear receptor subfamily 3, group C, member 1): ISO PMID:10356629; ISO PMID:10471508; ISO PMID:19635986
- Prkacb (protein kinase cAMP-activated catalytic subunit beta): ISO from CTD PMID:29669941
- Gnas (GNAS complex locus): ISO from ClinVar PMID:11784876
- Avpr1b (arginine vasopressin receptor 1B): ISO PMID:23884782

Further genes annotated to more specific terms (2):
- Armc5 (armadillo repeat containing 5)
- Gcgr (glucagon receptor)

Disease: Cushing Syndrome
A condition caused by prolonged exposure to excess levels of cortisol (HYDROCORTISONE) or other GLUCOCORTICOIDS from endogenous or exogenous sources. It is characterized by upper body OBESITY; OSTEOPOROSIS; HYPERTENSION; DIABETES MELLITUS; HIRSUTISM; AMENORRHEA; and excess body fluid. Endogenous Cushing syndrome or spontaneous hypercortisolism is divided into two groups, those due to an excess of ADRENOCORTICOTROPIN and those that are ACTH-independent.
Identifier: DOID:9005158
Synonyms: Cushing's syndrome
Parent terms: is a syndrome; is a adrenal gland hyperfunction
Child terms with annotated genes: ACTH-independent macronodular adrenal hyperplasia 1 (3); ACTH-independent macronodular adrenal hyperplasia 2 (1)
